Set: CHLORDIAZEPOXIDE
Species: Homo sapiens
Database: Harmonizome dataset DGIdb Drug Targets 2026
Description: A benzodiazepine that is 3H-1,4-benzodiazepine 4-oxide substituted by a chloro group at position 7, a phenyl group at position 5 and a methylamino group at position 2. (Chemical Entities of Biological Interest Ontology, CHEBI_3611)
Link: https://dgidb.org/results?searchType=drug&searchTerms=CHLORDIAZEPOXIDE
Set type: drug
Association: protein-drug associations by data aggregation and curation
Measurement: association by data aggregation

Genes (21):
GABRR2, GABRR3, GABRR1, GABRQ, GABRG1, GABRE, GABRD, GABRB3, GABRB1, GABRG2, GABRP, GABRB2, GABRG3, GABRA4, GABRA6, TSPO, GABRA3, GABRA5, GABRA2, GABRA1, AR
